Gene group: Overlapping transcripts
Species: Homo sapiens
Database: HGNC gene groups
Description: The HGNC defines overlapping transcripts as long non-coding RNA genes that overlap a protein coding gene on the same strand. These lncRNA genes are assigned the format [protein coding gene symbol]-OT + sequential number e.g. ACER2-OT1 for 'ACER2 3' UTR overlapping transcript'.
Identifier: HGNC group 1988
Parent terms: subgroup of Long non-coding RNAs

Members (25):
KBTBD11-OT1, CFAP184-OT1, WDR7-OT1, PCBP2-OT1, MUC20-OT1, SOX2-OT, ANXA2R-OT1, SPANXA2-OT1, C5-OT1, SOD2-OT1, BRCA1-OT1, ST7-OT4, TGFB2-OT1, SLIRP-OT1, SLC9A3-OT1, KCNIP1-OT1, MACC1-OT1, HAPSTR2-OT1, SOX1-OT, OR4M2-OT1, VSTM2A-OT1, C21orf91-OT1, MSH2-OT1, FOXL3-OT1, ST7-OT3
